Organism: Homo sapiens
Source: ChEA3 tissue library, skin
Content: genes co-expressed with the factor in samples of this tissue

Co-expressed genes (300):
HCLS1, SEL1L3, CTD-2540L5.9, CTC-559E9.9, IL18R1, SLFN5, AC090505.5, FAM151A, PTPRE, RP11-477E3.2, HSPE1P19, RPS6KA3, CTD-2102P23.1, ITGAV, PTGER4, ADAMDEC1, PTPN6, GPCPD1, ARHGAP25, TFEC, PCDHAC2, RP11-480G7.2, CD48, CD53, ERAP1,
PTAFR, ERICH2, NIBAN1, IL10RA, VEGFA, C22orf23, ENTPD3, COL4A1, TLR2, TLR8, PICALM, HLA-DRA, APOL3, RP11-1180F24.1, DOCK2, SYK, VCAM1, TSLP, CD2, TAGAP, GTPBP2, MGAT4A, TNFRSF10B, IL5, SH3TC1,
HLA-DPB1, NCOR1P3, SPIRE1, KLRC4-KLRK1, TIFAB, ATRN, INPP5D, IKZF1, AL022345.7, PSPHP1, HSPA5, CXCL9, OR8T1P, HLA-DPA1, CHSY3, CYBB, GZMK, SEC23B, HLA-DMB, ETS1, CPD, HLA-DOB, SPATA31F1, JAML, ITGB2,
BIN2, PARVG, CTSS, SLC2A9, ZKSCAN8P2, STK38L, GFPT1, GVINP1, KCNQ1, SLAMF8, NCKAP1L, CCR5, IER3, HLA-DRB1, LCP1, PIK3CG, ADAM28, ELF1, CD74, AC104650.1, MAP1LC3B, GZMM, BATF, CCR2, FAM107B,
PTPRCAP, ERRFI1, PTPRC, HBEGF, BIRC3, IRF8, RIOK3, SEL1L, CLEC10A, CYTIP, SLC12A6, NAPSB, SETD3, KHNYN, SASH3, ZXDB, B3GNT5, MCL1, KLHL2, KDM7A, HIF1A, UPP1, ADAM17, NKG7, NDRG1,
TLR1, SNX20, SLAMF1, STRCP1, MPEG1, TGFB2, AGR2, IQGAP1, GZMA, UBD, TAS2R6P, ITGAM, AL034550.1, PLEK, E2F3P1, FPR3, GCLC, CAMP, DQX1, SLC22A14, GATA6, CTD-2138O14.1, CAMSAP2, ARHGDIB, IL9RP4,
ANKRD1, RP11-495P10.9, MNDA, SWT1, LAMP3, ADCY7, WDFY4, TRBV6-6, UBE2H, PTP4A1, MTSS1, DENND2D, LMAN1, CCL20, FGR, UNC5B, USP25, BTK, RP11-288C17.3, CD3D, RP11-686D22.10, FAR1, RNF145, FLNB, COL6A5,
TMED7-TICAM2, CD86, FLT3, NCF1C, SPOCK2, SELPLG, JAG1, AREG, SPX, RASSF2, TRAJ18, LAPTM5, OR2C3, SLCO2B1, APOL6, ARHGAP30, ARF1P3, OSGIN2, RP11-346J10.3, RP11-181D18.4, ATP6V0E1P2, PPIP5K1, P2RY10, SGTB, ITPR1,
LGALS2, BECN2, OCIAD2, TGFBR1, IL4R, RP11-493L12.6, HLA-DQB1, DEF6, SARAF, IL33R, HSPA13, TRIB3, CORO1A, MRC1, TNFRSF10D, GIMAP5, ASNS, RNF6, IFI30, HCK, LRRC8C, ALOX5AP, RNF128, FOXA2, RP5-1100E15.4,
PAX9, LAMB3, RC3H2, FGL2, CALHM6, SERP1, STK17B, TCEA1, CXCL13, INHBA, MICAL2, ACTR2, CCNY, MAN2A1, STK39, XPOT, UBC, STK17A, TRIM25, BTG4, MS4A1, NCF4, RP5-930J4.5, CD3E, PPP3R1,
NANOGP7, ERICH6, IL6R, IRAG2, TMEM61, ASB1, PIK3R5, CYP26C1, TAP1, ADPRH, TRAV2, TMED10, SPATA32, GALNT3, RP11-439M15.1, LURAP1L, CSNK2A1, TOMM20P2, FOXS1, FGD3, EHF, SLC7A2, AOAH, ALOX5, HLA-DRB3,
VIP, IL18RAP, SMURF1, NCF2, MAOA, IGF2R, CTC-422A18.2, CCL19, ARHGAP45, ADAM9, CLGN, TSPAN1, TKTL1, ITGA3, TBC1D2B, FCRL3, SELE, CXCR6, AGFG1, CXCL10, CD80, CXCR3, SLC38A1, SCYL2, SYCE3

Transcription factor: STAT4 (signal transducer and activator of transcription 4)
